Organism: Homo sapiens
Source: Enrichr library Azimuth 2023
Set type: marker genes of a cell type
Resource: https://azimuth.hubmapconsortium.org/

Genes (9):
RTKN2, ITK, BCL11B, CTLA4, AC093865.1, SKAP1, TOX, IKZF2, RASGRP1

Set: Adipose-L2-hTreg
